galactosemia 4
Homo sapiens, GenCC gene-disease validity submissions

Identifier: MONDO:0030105

Genes (1):
- GALM (galactose mutarotase): moderate (autosomal recessive, Ambry Genetics); strong (autosomal recessive, ClinGen) PMID:12753898 PMID:30451973; strong (autosomal recessive, Labcorp Genetics (formerly Invitae)) PMID:30451973; strong (autosomal recessive, PanelApp Australia) PMID:30451973 PMID:30910422; 1 more
